Disease: alpha 1-antitrypsin deficiency
Species: Drosophila melanogaster
Database: Alliance of Genome Resources disease annotations
Description: A plasma protein metabolism disease that has material basis in defective production of the protease inhibitor alpha 1-antitrypsin (A1AT), leading to decreased A1AT activity in the blood and lungs, and deposition of excessive abnormal A1AT protein in liver cells.
Identifier: DOID:13372
Synonyms: A1ATD; AAT deficiency; alpha 1-antitrypsin deficiencies; alpha-1-antitrypsin deficiency, autosomal recessive; alpha-1 protease inhibitor deficiency; Alpha-1 Related Emphysema
Parent terms: is a plasma protein metabolism disease; is a liver disease; is a lung disease; is a Subcutaneous Emphysema
Evidence codes: IEA electronic annotation

Associated genes (17):
- Spn88Eb (Serpin 88Eb): implicated via orthology, IEA based on SERPINA1 (Hsa)
- Spn28F (Serpin 28F): implicated via orthology, IEA based on SERPINA1 (Hsa)
- Spn47C (Serpin 47C): implicated via orthology, IEA based on SERPINA1 (Hsa)
- Spn88Ea (Serpin 88Ea): implicated via orthology, IEA based on SERPINA1 (Hsa)
- Spn55B (Serpin 55B): implicated via orthology, IEA based on SERPINA1 (Hsa)
- Spn42Dd (Serpin 42Dd): implicated via orthology, IEA based on SERPINA1 (Hsa)
- Spn28Db (Serpin 28Db): implicated via orthology, IEA based on SERPINA1 (Hsa)
- Spn27A (Serpin 27A): implicated via orthology, IEA based on SERPINA1 (Hsa)
- Spn28Da (Serpin 28Da): implicated via orthology, IEA based on SERPINA1 (Hsa)
- Spn31A (Serpin 31A): implicated via orthology, IEA based on SERPINA1 (Hsa)
- nec (necrotic): implicated, CEA (nec<9>) PMID:12588861; CEA (P{UAS-nec.SF}unspecified) PMID:12588861; CEA (nec<1>) PMID:12588861; 2 more | implicated via orthology, IEA based on SERPINA1 (Hsa)
- Spn28B (Serpin 28B): implicated via orthology, IEA based on SERPINA1 (Hsa)
- Spn53F (Serpin 53F): implicated via orthology, IEA based on SERPINA1 (Hsa)
- Spn43Aa (Serpin 43Aa): implicated via orthology, IEA based on SERPINA1 (Hsa)
- Spn28Dc (Serpin 28Dc): implicated via orthology, IEA based on SERPINA1 (Hsa)
- Spn38F (Serpin 38F): implicated via orthology, IEA based on SERPINA1 (Hsa)
- sip3 (septin interacting protein 3): implicated via orthology, IEA based on HRD1 (Sce)
